NONMMUG012438
Mus musculus, miEAA, NPInter mature

microRNAs (11):
mmu-miR-139-5p mmu-miR-15b-5p mmu-miR-195a-5p mmu-miR-302c-3p mmu-miR-322-5p mmu-miR-449a-5p mmu-miR-449c-5p mmu-miR-582-5p mmu-miR-6353 mmu-miR-6419 mmu-miR-668-3p
